Organism: Homo sapiens
Source: miEAA, TransmiR Transcription factors precursor

microRNAs (138):
hsa-mir-10396a hsa-mir-10398 hsa-mir-12119 hsa-mir-12136 hsa-mir-1226 hsa-mir-1234 hsa-mir-1273c hsa-mir-1278 hsa-mir-1288 hsa-mir-1296 hsa-mir-1301 hsa-mir-1302-10 hsa-mir-1302-11 hsa-mir-1302-2 hsa-mir-1302-3 hsa-mir-146b hsa-mir-153-1 hsa-mir-181c hsa-mir-181d hsa-mir-1825 hsa-mir-186 hsa-mir-191 hsa-mir-1914 hsa-mir-29b-2 hsa-mir-29c
hsa-mir-3115 hsa-mir-3121 hsa-mir-3128 hsa-mir-3137 hsa-mir-3143 hsa-mir-3146 hsa-mir-3150a hsa-mir-3157 hsa-mir-3160-1 hsa-mir-3177 hsa-mir-3192 hsa-mir-3198-1 hsa-mir-32 hsa-mir-320b-2 hsa-mir-3648-2 hsa-mir-3652 hsa-mir-3655 hsa-mir-3660 hsa-mir-3662 hsa-mir-3675 hsa-mir-3684 hsa-mir-3928 hsa-mir-3975 hsa-mir-425 hsa-mir-4256
hsa-mir-4263 hsa-mir-4315-2 hsa-mir-4437 hsa-mir-4448 hsa-mir-4477b hsa-mir-4485 hsa-mir-4506 hsa-mir-4508 hsa-mir-4511 hsa-mir-4512 hsa-mir-4519 hsa-mir-4521 hsa-mir-4651 hsa-mir-4660 hsa-mir-4667 hsa-mir-4673 hsa-mir-4674 hsa-mir-4706 hsa-mir-4721 hsa-mir-4723 hsa-mir-4728 hsa-mir-4738 hsa-mir-4753 hsa-mir-4781 hsa-mir-4804
hsa-mir-492 hsa-mir-5001 hsa-mir-5006 hsa-mir-5009 hsa-mir-5087 hsa-mir-5091 hsa-mir-5094 hsa-mir-5194 hsa-mir-548al hsa-mir-548ar hsa-mir-548e hsa-mir-548u hsa-mir-5697 hsa-mir-5703 hsa-mir-5708 hsa-mir-571 hsa-mir-5787 hsa-mir-580 hsa-mir-6077 hsa-mir-6125 hsa-mir-647 hsa-mir-6505 hsa-mir-6514 hsa-mir-6516 hsa-mir-661
hsa-mir-663a hsa-mir-6741 hsa-mir-6743 hsa-mir-6758 hsa-mir-6764 hsa-mir-6766 hsa-mir-6782 hsa-mir-6784 hsa-mir-6802 hsa-mir-6803 hsa-mir-6804 hsa-mir-6806 hsa-mir-6810 hsa-mir-6816 hsa-mir-6822 hsa-mir-6831 hsa-mir-6847 hsa-mir-6849 hsa-mir-6852 hsa-mir-6853 hsa-mir-6859-1 hsa-mir-6859-3 hsa-mir-6863 hsa-mir-6874 hsa-mir-6877
hsa-mir-6878 hsa-mir-6881 hsa-mir-6889 hsa-mir-7-3 hsa-mir-760 hsa-mir-762 hsa-mir-766 hsa-mir-7847 hsa-mir-8072 hsa-mir-8075 hsa-mir-8077 hsa-mir-937 hsa-mir-939

microRNA set: BCLAF1
